Organism: Homo sapiens
Source: Human Phenotype Ontology gene annotations

Genes with this phenotype in their diseases (8):
- BOLA3 (bolA family member 3): multiple mitochondrial dysfunctions syndrome 2 (OMIM:614299)
- GFER (growth factor, augmenter of liver regeneration): congenital cataract-progressive muscular hypotonia-hearing loss-developmental delay syndrome (OMIM:613076)
- GFM1 (G elongation factor mitochondrial 1): Hepatoencephalopathy due to combined oxidative phosphorylation defect type 1 (ORPHA:137681, frequent)
- IARS2 (isoleucyl-tRNA synthetase 2, mitochondrial): Leigh syndrome (ORPHA:506, frequent)
- KARS1 (lysyl-tRNA synthetase 1): leukoencephalopathy, progressive, infantile-onset, with or without deafness (OMIM:619147, 1/1)
- NAXD (NAD(P)HX dehydratase): NAD(P)HX dehydratase deficiency (ORPHA:555402, frequent)
- NFU1 (NFU1 iron-sulfur cluster scaffold): multiple mitochondrial dysfunctions syndrome 1 (OMIM:605711, 3/3); Multiple mitochondrial dysfunctions syndrome type 1 (ORPHA:401869, frequent)
- SUCLA2 (succinate-CoA ligase ADP-forming subunit beta): mitochondrial DNA depletion syndrome, encephalomyopathic form with methylmalonic aciduria (OMIM:612073)

Genes in whose patients this phenotype was looked for and not seen (2):
- DNM1L : encephalopathy, lethal, due to defective mitochondrial peroxisomal fission 1 (OMIM:614388, 0/1)
- FDXR : multiple mitochondrial dysfunctions syndrome 9B (OMIM:620887, 0/1)

Further genes annotated to more specific terms (146):
AARS2, ACAD9, AGK, AHDC1, AIFM1, ATP5F1A, ATP5F1D, ATP5F1E, ATPAF2, BCS1L, C1QBP, CARS2, CHCHD10, COA3, COA5, COA6, COA8, COQ4, COX16, COX18, COX20, COX4I1, COX5A, COX6A2, COXFA4,
CRLS1, CYC1, DGUOK, DNM1L, EARS2, ELAC2, FBXL4, FDX2, FDXR, FLAD1, FLVCR1, FOXRED1, GATC, GFM2, GTPBP3, GUK1, IBA57, ISCA2, ISCU, LRPPRC, LYRM7, MECR, MGME1, MIEF2, MPV17,
MRM2, MRPL12, MRPL39, MRPS14, MRPS16, MRPS22, MRPS23, MRPS25, MT-ND1, MT-ND2, MT-ND3, MT-TE, MT-TL1, MTFMT, MTO1, MTRFR, NARS2, NDUFA1, NDUFA10, NDUFA11, NDUFA12, NDUFA13, NDUFA2, NDUFA6, NDUFA8,
NDUFA9, NDUFAF1, NDUFAF2, NDUFAF3, NDUFAF4, NDUFAF5, NDUFAF6, NDUFAF8, NDUFB10, NDUFB11, NDUFB3, NDUFB7, NDUFB8, NDUFB9, NDUFC2, NDUFS1, NDUFS2, NDUFS3, NDUFS4, NDUFS6, NDUFS7, NDUFS8, NDUFV1, NDUFV2, NFS1,
NSUN3, NUBPL, OPA1, PET100, PET117, POLG, PTCD3, PTPMT1, PUS1, QRSL1, RARS2, RCC1, RRM2B, SCN4A, SCO2, SDHA, SDHB, SDHD, SFXN4, SLC25A10, SLC25A26, SLC25A4, SLC39A8, SUCLG1, TAMM41,
TEFM, TIMM22, TIMM50, TIMMDC1, TK2, TMEM126B, TMEM70, TRIT1, TRMT10C, TRMT5, TRMU, TSFM, TTC19, TXN2, UQCC2, UQCC3, UQCRB, UQCRH, UQCRQ, VARS2, YARS2

Phenotype: Decreased activity of mitochondrial respiratory chain
Decreased activity of the mitochondrial respiratory chain.
Identifier: HP:0008972
Parent terms: is a Abnormal activity of mitochondrial respiratory chain
Child terms with annotated genes: Decreased activity of mitochondrial complex II (18); Decreased activity of mitochondrial complex IV (78); Decreased activity of mitochondrial complex I (106); Decreased activity of mitochondrial complex III (49); Decreased activity of mitochondrial ATP synthase complex (13)
